GO term: protein binding (part 21 of 22)
Species: Mus musculus
Database: Gene Ontology annotations
Description: Binding to a protein.
Identifier: GO:0005515
Synonyms: protein amino acid binding
Parent terms: is a binding
Child terms with annotated genes: SNARE binding (113); opsonin binding (22); complement binding (26); farnesylated protein binding (1); G-protein alpha-subunit binding (43); fibronectin binding (40); p53 binding (76); opsin binding (5); dystroglycan binding (14); signaling receptor binding (1476); calmodulin binding (125); lamin binding (18); profilin binding (12); beta-catenin binding (115); cytoskeletal protein binding (1001); transcription factor binding (654); Wnt-protein binding (30); growth factor binding (144); enzyme binding (2388); protein domain specific binding (804); cytokine binding (146); clathrin binding (51); cyclin binding (35); hemoglobin binding (10); GTP-dependent protein binding (27); beta-2-microglobulin binding (26); kininogen binding (4); heat shock protein binding (155); translation initiation factor binding (38); G-protein beta-subunit binding (26); G-protein gamma-subunit binding (3); haptoglobin binding (4); ubiquitin-like protein binding (115); copper-dependent protein binding (3); GTPase activating protein binding (21); apolipoprotein binding (18); very-low-density lipoprotein particle binding (5); inhibin binding (5); nodal binding (5); co-receptor binding (12); histone binding (163); identical protein binding (2563); X11-like protein binding (1); ATP-dependent protein binding (12); laminin binding (32); proteoglycan binding (53); angiostatin binding (4); phosphatidylinositol 3-kinase binding (43); insulin binding (5); insulin receptor substrate binding (15); transmembrane transporter binding (179); S100 protein binding (14); bone sialoprotein binding (1); alpha-catenin binding (12); gamma-catenin binding (14); dynein light chain binding (12); dynein heavy chain binding (15); dynein intermediate chain binding (40); TRAIL binding (3); SMAD binding (87)
Aspect: molecular function
Further genes annotated only to more specific terms: 3836
Evidence codes: IDA direct assay; IGI genetic interaction; IMP mutant phenotype; IPI physical interaction; ISS sequence or structural similarity

Genes annotated directly, continued:
- Tob1: enables, IPI with Smad1 (has input Smad1) PMID:11163184; IPI with Smad5 (has input Smad5) PMID:11163184; IPI with Smad4 (has input Smad4) PMID:11163184; IPI with Smad9 (has input Smad9) PMID:11163184; 1 more
- Tollip: enables, IPI with Il1rap PMID:10854325; IPI with Irak1 PMID:10854325; IPI with Tom1 PMID:14563850
- Tom1: enables, IPI with Tollip PMID:14563850
- Tom1l1: enables, IPI with Fyn (has input Fyn) PMID:11711534; IPI with Grb2 (has input Grb2) PMID:11711534
- Tomm20: enables, IPI with Tbc1d21 PMID:32976492
- Tomm22: enables, IPI with Nipsnap1 (has input Nipsnap1) PMID:20497468
- Tomm34: enables, IPI with Rabl2 (occurs in testis; has input Rabl2) PMID:23055941
- Tomm70a: enables, IPI with Rgs13 PMID:15102471
- Tomt: enables, IPI with Lhfpl5 PMID:28504928; IPI with Tmie PMID:28504928; IPI with Tmc2 PMID:28504928; IPI with Tmc1 PMID:28504928; 2 more
- Top2a: enables, IPI with Smarca4 PMID:23698369; IPI with Gcna PMID:31839538
- Top2b: enables, IPI with Aicda PMID:21186367
- Top6bl: enables, IPI with Spo11 PMID:26917764; IPI with Rec114 PMID:36396648
- Topbp1 (topoisomerase (DNA) II binding protein 1): enables, IPI with Donson PMID:37590370
- Topors (topoisomerase I binding, arginine/serine-rich): enables, IPI with Trp53 (has input Trp53) PMID:15735665; IPI with Phc2 (has input Phc2) PMID:15735665
- Tor1a: enables, IPI with Tor1aip2 (has input Tor1aip2) PMID:15767459; IPI with Tor1aip1 (has input Tor1aip1) PMID:15767459; IPI with Syne3 PMID:18827015; IPI with Klhl14 (occurs in cerebellum; has input Klhl14) PMID:19535332; 1 more
- Tor1aip1: enables, IPI with Tor1a (has input Tor1a) PMID:15767459; IPI with Tor2a (has input Tor2a) PMID:20457914; IPI with Tor3a (has input Tor3a) PMID:20457914; IPI with Tor1a (has input Tor1a) PMID:20457914; 1 more
- Tor1aip2: enables, IPI with Tor1a (has input Tor1a) PMID:15767459
- Tor1b: enables, IPI with Tor1aip1 (has input Tor1aip1) PMID:20457914
- Tor2a: enables, IPI with Tor1aip1 (has input Tor1aip1) PMID:20457914
- Tor3a: enables, IPI with Tor1aip1 (has input Tor1aip1) PMID:20457914
- Tox3: enables, IPI with Asb15 PMID:20211142
- Tpd52 (tumor protein D52): enables, IPI with UniProtKB:O43399-1 PMID:9484778; IPI with UniProtKB:O43399-2 PMID:9484778; IPI with UniProtKB:P55327 PMID:9484778; IPI with UniProtKB:Q16890 PMID:9484778; 1 more
- Tpgs1: enables, IPI with Map2 (has input Map2) PMID:17360631; IPI with Ttll1 (has input Ttll1) PMID:17360631
- Tpi1: enables, IPI with Cntnap2 PMID:25707359
- Tpm1: enables, IPI with UniProtKB:P68135 PMID:25470062
- Tpm2: enables, IPI with Tsen34 (has input Tsen34) PMID:11591653
- Tpm3: enables, IPI with Rabl2 (occurs in testis; has input Rabl2) PMID:23055941
- Tpp1: enables, IPI with Pot1a PMID:17053789; IPI with Cln5 PMID:19941651
- Tppp2: enables, IPI with Cfap65 PMID:34231842
- Tpr: enables, IPI with Ifi204 PMID:12513910; IPI with UniProtKB:Q9H2G2 PMID:26094769
- Tprg1l: enables, IPI with Med6 (has input Med6) PMID:11591653
- Tprn: enables, IPI with Grxcr2 (has input Grxcr2) PMID:30380417; IPI with Clic5 PMID:37952086
- Tpsb2: enables, IPI with PR:P21845 (has input PR:P21845) PMID:11533057
- Tpt1: enables, IPI with Nucleolin PMID:21048921
- Tpx2: enables, IPI with Aurka (has input Aurka) PMID:19668197; IPI with Bcl2l10 PMID:27753540
- Tra2a: enables, IPI with Srsf7 PMID:16249178; IPI with Nol3 PMID:16249178; IPI with Ildr2 PMID:28785060; IPI with Ildr1 PMID:28785060
- Tra2b: enables, IPI with UniProtKB:O41974 PMID:26581985; IPI with Ildr2 PMID:28785060; IPI with Ildr1 PMID:28785060
- Tradd (TNFRSF1A-associated via death domain): enables, IPI with Tradd PMID:16702408; IPI with Krt14 PMID:16702408; IPI with Krt17 PMID:16702408; IPI with Krt16 PMID:16702408; 5 more
- Traf1: enables, IPI with Ahcy PMID:15102471; IPI with Tank PMID:15102471; IPI with Plekhn1 PMID:15102471; IPI with Tcf7l2 PMID:15102471; 3 more
- Traf2: enables, IPI with Tnfrsf11a PMID:10097072; IPI with Tnfrsf1a PMID:11374864; IPI with UniProtKB:P27958-PRO_0000037576 (occurs in host cell cytoplasm) PMID:11821416; IPI with UniProtKB:Q14790 (part of positive regulation of canonical NF-kappaB signal transduction) PMID:12884866; 19 more
- Traf3: enables, IPI with Tnfrsf11a PMID:15102471; IPI with Ticam1 PMID:16306936; IPI with UniProtKB:Q9UHD2 PMID:16306936; IPI with Myd88 PMID:16306937; 11 more
- Traf3ip2: enables, IPI with Traf6 PMID:15102471; IPI with Il17rb PMID:19155511; IPI with Il17re PMID:19155512; IPI with Traf5 PMID:21822257; 11 more
- Traf5: enables, IPI with Traf3ip2 PMID:21822257; IPI with Srsf1 (part of mRNA stabilization; part of interleukin-17-mediated signaling pathway) PMID:21822258; IPI with Srsf1 PMID:21822258; IPI with Traf3ip2 (part of mRNA stabilization; part of interleukin-17-mediated signaling pathway) PMID:21822258; 4 more
- Traf6: enables, IPI with Tnfrsf11a PMID:10097072; IPI with Ecsit PMID:10465784; IPI with UniProtKB:Q8C0E5 PMID:12459498; IPI with Tifa PMID:12566447; 25 more
- Traf7: enables, IPI with Myb (has input Myb) PMID:16162816
- Trafd1: enables, IPI with Traf6 PMID:16221674; IPI with Traf1 PMID:18849341; IPI with Traf2 PMID:18849341; IPI with Traf6 PMID:18849341; 3 more
- Traip: enables, IPI with Traf1 (has input Traf1) PMID:9104814
- Tram2: enables, IPI with Atp2a2 PMID:14749390
- Trappc1: enables, IPI with Trappc3 (has input Trappc3) PMID:17027922; IPI with Trappc4 (has input Trappc4) PMID:17027922
- Trappc2: enables, IPI with Trappc3 (has input Trappc3) PMID:17027922; IPI with Spata4 PMID:21827752; IPI with UniProtKB:Q96Q05 PMID:21858081
- Trappc3: enables, IPI with Trappc1 (has input Trappc1) PMID:17027922; IPI with Trappc5 (has input Trappc5) PMID:17027922; IPI with Trappc2 (has input Trappc2) PMID:17027922
- Trappc4: enables, IPI with Sdc2 PMID:11018053; IPI with Trappc1 (has input Trappc1) PMID:17027922
- Trappc5: enables, IPI with Trappc3 (has input Trappc3) PMID:17027922; IPI with UniProtKB:Q9Y296 (occurs in TRAPP complex) PMID:17110339
- Trappc9: enables, IPI with Ikbkb (occurs in brain; has input Ikbkb) PMID:15951441; IPI with Ikbkb (occurs in enteric neuron; has input Ikbkb) PMID:24011459
- Trarg1: enables, IPI with Slc2a4 (has input Slc2a4) PMID:26629404; IPI with Vamp3 (has input Vamp3) PMID:26629404; IPI with Stx16 (has input Stx16) PMID:26629404
- Trdn: enables, IPI with UniProtKB:P23327 PMID:24125847
- Trem2: enables, IPI with Tyrobp PMID:16715077; IPI with Opa1 (has input Opa1) PMID:19079182; IPI with Plxna1 PMID:22522930; IPI with UniProtKB:P05067-PRO_0000000092 PMID:30341064
- Trem3: enables, IPI with Tyrobp PMID:11754004; IPI with UniProtKB:Q6X9T7 PMID:11754004
- Treml1: enables, IPI with Sirpa (has input Sirpa) PMID:12393607
- Treml4: enables, IPI with Tyrobp (has input Tyrobp) PMID:19155473
- Trex1: enables, IPI with Trex1 PMID:11279105; IPI with UniProtKB:Q9BQ50 PMID:11279105; IPI with Canx (has input Canx) PMID:18724932
- Trf: enables, IPI with Rabl2 (occurs in testis; has input Rabl2) PMID:23055941
- Trh: enables, IPI with Trhr2 (has input Trhr2) PMID:11181534
- Trhr2 (thyrotropin releasing hormone receptor 2): enables, IPI with Trh (has input Trh) PMID:11181534
- Trib3: enables, IPI with Atf4 PMID:12749859; IPI with Akt1 PMID:12791994; IPI with UniProtKB:O00763 PMID:16794074
- Trim10: enables, IPI with Trim10 (has input Trim10) PMID:11331580
- Trim11: enables, IPI with Pax6 (has input Pax6) PMID:16098226
- Trim2 (tripartite motif-containing 2): enables, IPI with Myo5a (has input Myo5a) PMID:11432975; IPI with Nefl PMID:18687884; IPI with Bcl2l11 PMID:21478148
- Trim21: enables, IPI with Ddx41 (occurs in cytoplasm) PMID:23222971; IPI with UniProtKB:O41974 PMID:26581985
- Trim24: enables, IPI with UniProtKB:P29590-3 PMID:10610177; IPI with Sertad2 (has input Sertad2) PMID:11331592; IPI with Sertad1 (has input Sertad1) PMID:11331592; IPI with Trp53 PMID:19556538; 11 more
- Trim25: enables, IPI with Blm PMID:29125140; IPI with Ooep PMID:29125140; IPI with Khdc3 PMID:29125140
- Trim27: enables, IPI with Plcg2 PMID:15102471; IPI with Tal1 (has input Tal1) PMID:16007160
- Trim28: enables, IPI with Zfp53 (has input Zfp53) PMID:10347202; IPI with Cbx1 (has input Cbx1) PMID:10562550; IPI with Sertad2 (has input Sertad2) PMID:11331592; IPI with Sertad1 (has input Sertad1) PMID:11331592; 22 more
- Trim29: enables, IPI with Trim29 (has input Trim29) PMID:11331580
- Trim3: enables, IPI with Trim3 (has input Trim3) PMID:11331580
- Trim32: enables, IPI with Pias1 PMID:16816390; IPI with Pias2 PMID:16816390; IPI with Pias4 PMID:16816390; IPI with Myc PMID:19269368; 1 more
- Trim33: enables, IPI with Trim24 PMID:21531907
- Trim35 (tripartite motif-containing 35): enables, IPI with Irf7 PMID:25907537
- Trim36: enables, IPI with Cenph PMID:19232519
- Trim38: enables, IPI with Azi2 (has input Azi2) PMID:22539786
- Trim41: enables, IPI with Prkcb (has input Prkcb) PMID:17893151
- Trim50: enables, IPI with Sqstm1 (has input Sqstm1) PMID:22792322; IPI with Hdac6 (has input Hdac6) PMID:22792322
- Trim54: enables, IPI with UniProtKB:Q14192 PMID:17360532; IPI with UniProtKB:Q14315-1 PMID:17360532
- Trim56: enables, IPI with Sting1 PMID:21074459
- Trim59: enables, IPI with Ecsit (has input Ecsit) PMID:22588174
- Trim6: enables, IPI with Trim6 (has input Trim6) PMID:11331580
- Trim60: enables, IPI with Kif3a PMID:21909995; IPI with Kif3b PMID:21909995
- Trim63 (tripartite motif-containing 63): enables, IPI with Tnni3 (has input Tnni3) PMID:15601779; IPI with Dcaf8 PMID:31391242
- Trim66: enables, IPI with PR:P23198 (has input PR:P23198) PMID:15322135; IPI with Thra (has input Thra) PMID:15322135; IPI with Cbx1 (has input Cbx1) PMID:15322135; IPI with Cbx5 (has input Cbx5) PMID:15322135
- Trim67 (tripartite motif-containing 67): enables, IPI with Prkcsh (has input Prkcsh) PMID:22337885; IPI with Plppr4 (has input Plppr4) PMID:22337885; IPI with Plppr3 (has input Plppr3) PMID:22337885
- Trim71: enables, IPI with Ago2 PMID:19898466; IPI with Shcbp1 PMID:22508726; IPI with Ago2 PMID:22735451
- Trim72: enables, IPI with Cav3 (occurs in cell of skeletal muscle; occurs in skeletal muscle tissue; has input Cav3) PMID:19380584; IPI with Dysf (occurs in cell of skeletal muscle; occurs in skeletal muscle tissue; has input Dysf) PMID:19380584; IPI with UniProtKB:P06213-1 PMID:23354051; IPI with Insr PMID:23354051; 1 more
- Trim8: enables, IPI with Trim8 (has input Trim8) PMID:11331580; IPI with Socs1 PMID:12163497; IPI with Hsp90ab1 (has input Hsp90ab1) PMID:21689689
- Trim9: enables, IPI with Trim6 (has input Trim6) PMID:11331580
- Triml1: enables, IPI with Usp5 PMID:19156909
- Triobp: enables, IPI with Pjvk (has input Pjvk) PMID:28209736; IPI with Ankrd24 PMID:35175278
- Trip10: enables, IPI with Gapvd1 PMID:17189207
- Trip11: enables, IPI with Ift20 (has input Ift20) PMID:19112494; IPI with Ift20 (has input Ift20) PMID:21307337; IPI with Ift20 PMID:28576874
- Trip13: enables, IPI with Ttc5 PMID:28256593; IPI with Ntrk2 (has input Ntrk2) PMID:11591653; IPI with Klhdc2 (has input Klhdc2) PMID:11591653; IPI with Dipk1a (has input Dipk1a) PMID:11591653; 2 more
- Trip6: enables, IPI with Pdlim4 PMID:10826496; IPI with Ptpn13 PMID:10826496
- Trmt112: enables, IPI with Hemk2 PMID:26797129
- Trnau1ap: enables, IPI with Sepsecs PMID:16230358
- Trnp1: enables, IPI with Tmf1 PMID:16792503
- Trp53: enables, IPI with Mdm2 (has input Mdm2) PMID:10205143; IPI with UniProtKB:P03070 PMID:10329544; IPI with Strm (has input Strm) PMID:10329696; IPI with Trp73 (has input Trp73) PMID:10894779; 60 more
- Trp53bp1: enables, IPI with Blm (has input Blm) PMID:15364958; IPI with Trp53 (has input Trp53) PMID:15364958; IPI with Rif1 PMID:23306437; IPI with Rif1 PMID:23306439; 3 more
- Trp53cor1: enables, IPI with Hnrnpk (has input Hnrnpk) PMID:20673990
- Trp63: enables, IPI with UniProtKB:P04637 PMID:19345189; IPI with Cables1 PMID:20559324; IPI with Foxo1 (has input Foxo1) PMID:23906066; IPI with UniProtKB:Q92831 PMID:22575646
- Trp73 (transformation related protein 73): enables, IPI with Yap1 PMID:11278685; IPI with Mapk8 (has input Mapk8) PMID:15483136; IPI with Gmnc PMID:31028178
- Trpa1: enables, IPI with Tmem100 PMID:25640077
- Trpc1: enables, IPI with Enkur (has input Enkur) PMID:15385169; IPI with Itpr1 (occurs in endothelial cell; occurs in lung; has input Itpr1) PMID:17416589; IPI with Cav1 (occurs in endothelial cell; occurs in lung; has input Cav1) PMID:17416589; IPI with Trpc4 (occurs in endothelial cell; occurs in lung; has input Trpc4) PMID:17416589; 2 more
- Trpc2: enables, IPI with Itpr1 (has input Itpr1) PMID:10051594; IPI with UniProtKB:Q86YM7 PMID:14505576; IPI with Enkur (has input Enkur) PMID:15385169
- Trpc3: enables, IPI with UniProtKB:Q13563 PMID:19812035
- Trpc4: enables, IPI with Itpr1 (occurs in endothelial cell; occurs in lung; has input Itpr1) PMID:17416589; IPI with Cav1 (occurs in endothelial cell; occurs in lung; has input Cav1) PMID:17416589; IPI with Trpc1 (occurs in endothelial cell; occurs in lung; has input Trpc1) PMID:17416589; IPI with Sptan1 (has input Sptan1) PMID:18796539; 1 more
- Trpc5: enables, IPI with UniProtKB:Q86YM7 PMID:14505576; IPI with Enkur (has input Enkur) PMID:15385169; IPI with Plscr1 PMID:32110987
- Trpc6: enables, IPI with Nphs2 (has input Nphs2) PMID:15924139; IPI with Nphs1 (has input Nphs1) PMID:15924139; IPI with UniProtKB:Q96D31 PMID:17360584
- Trpm1: enables, IPI with Nyx PMID:21832182; IPI with Gnao1 PMID:26883481; IPI with Gnb3 PMID:26883481
- Trpm6: enables, IPI with Trpm7 PMID:28821869
- Trpm7 (transient receptor potential cation channel, subfamily M, member 7): enables, IPI with Actb PMID:16407977; IPI with Myh9 PMID:16407977; IPI with UniProtKB:O00571 PMID:24855944; IPI with Actb PMID:24855944; 4 more
- Trpm8: enables, IPI with Pirt (has input Pirt) PMID:18455988; IPI with Tcaf3 (has input Tcaf3) PMID:25559186
- Trps1 (transcriptional repressor GATA binding 1): enables, IPI with Ctbp2 (has input Ctbp2) PMID:12444977; IPI with Rnf4 PMID:12885770; IPI with Gli3 PMID:19389374
- Trpv1: enables, IPI with Pirt (has input Pirt) PMID:18455988; IPI with Tmem100 PMID:25640077
- Trpv3: enables, IPI with UniProtKB:P00533 PMID:20403327
- Trpv4: enables, IPI with Map7 (has input Map7) PMID:14517216; IPI with Map7 PMID:14517216; IPI with UniProtKB:P0CG48 PMID:17110928; IPI with Pacsin3 PMID:18174177; 4 more
- Trpv5: enables, IPI with Trpv6 PMID:12574114; IPI with Nherf2 PMID:15355307; IPI with Sgk1 PMID:15665527; IPI with Wnk4 PMID:24434184
- Trpv6 (transient receptor potential cation channel, subfamily V, member 6): enables, IPI with Trpv5 PMID:12574114
- Trrap: enables, IPI with Atxn7 PMID:16494529; IPI with Kat2a (occurs in nucleus) PMID:16494529; IPI with Atxn7 PMID:20508642; IPI with Kat2a (occurs in nucleus) PMID:20508642; 1 more
- Tsc1 (TSC complex subunit 1): enables, IPI with UniProtKB:P15311 PMID:10806479; IPI with UniProtKB:P26038 PMID:10806479; IPI with UniProtKB:P35241 PMID:10806479; IPI with Sesn2 PMID:18692468; 3 more
- Tsc2: enables, IPI with Tsc1 (has input Tsc1) PMID:11741832; IPI with Sesn2 PMID:18692468; IPI with Tsc1 PMID:20412061; IPI with Tsc1 PMID:28671696
- Tsc22d1: enables, IPI with Tfe3 PMID:20713358; IPI with Tsc22d4 PMID:23305244
- Tsc22d3: enables, IPI with UniProtKB:Q8CFI0 PMID:19380724; IPI with Raf1 PMID:19380724; IPI with Sgk1 PMID:19380724
- Tsc22d4: enables, IPI with Tsc22d1 PMID:23305244; IPI with Aifm1 PMID:23305244
- Tsen34 (tRNA splicing endonuclease subunit 34): enables, IPI with Tpm2 (has input Tpm2) PMID:11591653
- Tsg101: enables, IPI with Dmap1 (has input Dmap1) PMID:10888872; IPI with UniProtKB:Q9UK41 PMID:11134028; IPI with Gmcl1 (has input Gmcl1) PMID:12927808; IPI with UniProtKB:Q6UWE0 PMID:15256501
- Tsga10: enables, IPI with Hif1a PMID:16777103
- Tshz1 (teashirt zinc finger family member 1): enables, IPI with Apbb1 PMID:19343227
- Tshz2: enables, IPI with Apbb1 PMID:19343227
- Tshz3: enables, IPI with Apbb1 PMID:19343227
- Tsku: enables, IPI with Fzd4 (has input Fzd4) PMID:21856951; IPI with UniProtKB:P29279 PMID:30232710
- Tslp: enables, IPI with Crlf2 PMID:24632570
- Tsn: enables, IPI with Tsnax (has input Tsnax) PMID:11278549; IPI with Tsnax (has input Tsnax) PMID:12036294
- Tsnax: enables, IPI with Tsn (has input Tsn) PMID:11278549; IPI with Golga3 (has input Golga3) PMID:12036294; IPI with Tsn (has input Tsn) PMID:12036294; IPI with Akap9 (has input Akap9) PMID:12036294; 4 more
- Tsnaxip1: enables, IPI with Tsnax (has input Tsnax) PMID:12036294
- Tspan13: enables, IPI with Cacna1b (has input Cacna1b) PMID:23648579
- Tspan4 (tetraspanin 4): enables, IPI with Cldn11 (has input Cldn11) PMID:11591653
- Tspan7: enables, IPI with Igsf3 PMID:27328461
- Tssk1: enables, IPI with PR:Q9D828 (has input PR:Q9D828) PMID:11591653
- Tssk2: enables, IPI with Spag16 PMID:18367677; IPI with Tsks PMID:18533145
- Tssk4: enables, IPI with Odf2 PMID:26961893
- Ttc14: enables, IPI with Eef1a1 (has input Eef1a1) PMID:21689717
- Ttc19: enables, IPI with Uqcrfs1 PMID:21278747; IPI with Uqcrc1 PMID:21278747
- Ttc29: enables, IPI with Zmynd12 PMID:39066891
- Ttc3: enables, IPI with Cit PMID:17488780
- Ttc36: enables, IPI with Hpd (occurs in hepatocyte; has input Hpd) PMID:31537781
- Ttc4 (tetratricopeptide repeat domain 4): enables, IPI with Msl1 PMID:17335777
- Ttc5: enables, IPI with UniProtKB:Q09472 PMID:11511361; IPI with Jmy PMID:11511361; IPI with UniProtKB:Q00613 PMID:18451878; IPI with UniProtKB:Q09472 PMID:18451878; 5 more
- Ttc8: enables, IPI with Vangl2 (occurs in brain ventricle; has input Vangl2) PMID:25605782; IPI with Dzip1 (has input Dzip1) PMID:27979967
- Ttf1: enables, IPI with Cavin1 PMID:10589839; IPI with PR:Q91YE5 (has input PR:Q91YE5) PMID:11532953; IPI with UniProtKB:Q9UIF9 (occurs in nucleolus) PMID:11532953; IPI with UniProtKB:Q91YE5 PMID:19578370; 2 more
- Ttll1: enables, IPI with Tpgs1 (has input Tpgs1) PMID:17360631
- Ttll4 (tubulin tyrosine ligase-like family, member 4): enables, IPI with Cgas PMID:26829768
- Ttll6: enables, IPI with Cgas PMID:26829768
- Ttn: enables, IPI with Capn3 (has input Capn3) PMID:14741210; IPI with Ankrd1 (has input Ankrd1) PMID:14741210; IPI with Capn3 (has input Capn3) PMID:15138196; IPI with UniProtKB:Q9BYV6 PMID:15967462; 1 more
- Ttr: enables, IPI with Rbp4 (has input Rbp4) PMID:23105095
- Tub: enables, IPI with Tulp1 PMID:19837063
- Tuba1a: enables, IPI with Cyld PMID:19893491; IPI with Hdac1 PMID:20037577; IPI with Hdac6 PMID:20037577; IPI with UniProtKB:Q9CWM4 PMID:20603323; 2 more
- Tuba1b: enables, IPI with UniProtKB:Q9UBP0 PMID:17389232; IPI with Dysf (has input Dysf) PMID:20405035; IPI with Ypel4 (has input Ypel4) PMID:34354145
- Tuba4a: enables, IPI with Dysf (has input Dysf) PMID:20405035
- Tubb3: enables, IPI with UniProtKB:Q9UBP0 PMID:17389232; IPI with Capzb (has input Capzb) PMID:19806181; IPI with Capzb PMID:19806181; IPI with Unc5c (occurs in growth cone) PMID:28483977
- Tubd1: enables, IPI with Tedc1, Tedc2, Tube1 PMID:29459677
- Tube1: enables, IPI with Tedc1, Tedc2, Tubd1 PMID:29459677
- Tubg1: enables, IPI with Nde1 PMID:11163258; IPI with Septin12 PMID:38870534
- Tuft1: enables, IPI with Tfip11 PMID:10806191
- Tug1: enables, IPI with Ppargc1a (has input Ppargc1a) PMID:27760051
- Tulp1: enables, IPI with Tub PMID:19837063; IPI with Dnm1 (occurs in retina; has input Dnm1) PMID:23746204; IPI with Map1b (occurs in retina; has input Map1b) PMID:24664738
- Tut4: enables, IPI with UniProtKB:Q96CG3 PMID:16643855; IPI with Lin28a PMID:28671666
- Twf1: enables, IPI with UniProtKB:P68135 PMID:17360616
- Twist1: enables, IPI with Tcf3 (has input Tcf3) PMID:16502419; IPI with UniProtKB:P04637 PMID:22975381; IPI with UniProtKB:Q9UN86 PMID:25893917
- Twist2: enables, IPI with Srebf1 (has input Srebf1) PMID:14654692; IPI with PR:Q03347 (has input PR:Q03347) PMID:19090621; IPI with Runx2 PMID:20655471
- Twsg1: enables, IPI with Bmp4 (has input Bmp4) PMID:15381701; IPI with Chrd (has input Chrd) PMID:15381701; IPI with Bmp4 PMID:15381701; IPI with Chrd PMID:15381701; 1 more
- Txlng: enables, IPI with Atf4 (has input Atf4) PMID:15911876; IPI with Atf4 PMID:15911876; IPI with UniProtKB:Q9UHD2 PMID:21903422
- Txn1: enables, IPI with Txnip (has input Txnip) PMID:18555775
- Txnip: enables, IPI with UniProtKB:P10599 PMID:10843682; IPI with Dnajb5 (has input Dnajb5) PMID:18555775; IPI with Txn1 (has input Txn1) PMID:18555775
- Txnrd2: enables, IPI with Pcbp1 (has input Pcbp1) PMID:11591653
- Txnrd3: enables, IPI with Rabl2 (occurs in testis; has input Rabl2) PMID:23055941
- Tyr: enables, IPI with Tyrp1 (occurs in melanosome; occurs in intracellular vesicle) PMID:18042623; IPI with Tyrp1 PMID:9918801; IPI with Tyrp1 (occurs in melanosome; occurs in intracellular vesicle) PMID:9918801
- Tyro3: enables, IPI with Axl (has input Axl) PMID:18787040
- Tyrobp: enables, IPI with Trem3 PMID:11754004; IPI with Klrk1 (has input Klrk1) PMID:12426565; IPI with Cd300c2 (has input Cd300c2) PMID:12874256; IPI with Cd300c2 (has input Cd300c2) PMID:12893283; 9 more
- Tyrp1: enables, IPI with Tyr (occurs in melanosome; occurs in intracellular vesicle) PMID:18042623; IPI with Atp7a PMID:18650808; IPI with Slc45a2 PMID:35469906; IPI with Tyr (has input Tyr) PMID:9918801; 2 more
- U2af1 (U2 small nuclear ribonucleoprotein auxiliary factor (U2AF) 1): enables, IPI with Phf5a PMID:18758164
- U2af1l4: enables, IPI with U2af2 PMID:16819553; IPI with Gfi1 PMID:16819553; IPI with UniProtKB:O35658 PMID:18460468
- U2af2: enables, IPI with U2af1l4 PMID:16819553; IPI with Jmjd6 PMID:21300889; IPI with UniProtKB:Q15637 PMID:26420826
- Uaca: enables, IPI with Lgals4 (has input Lgals4) PMID:14961764; IPI with UniProtKB:P17931 PMID:14961764; IPI with Rab39b (occurs in cytoplasm) PMID:23624502; IPI with Rab39a (occurs in cytoplasm) PMID:23624502
- Uba1: enables, IPI with Rabl2 (occurs in testis; has input Rabl2) PMID:23055941
- Uba2: enables, IPI with Ikzf3 (has input Ikzf3) PMID:15767674
- Uba3: enables, IPI with Tbata PMID:20937703
- Uba5: enables, IPI with UniProtKB:P61960 PMID:21304510
- Uba6: enables, IPI with Ubd PMID:17889673
- Ubac2: enables, IPI with Vcp PMID:31073040; IPI with Faf2 PMID:31073040; IPI with Lmbr1l PMID:31073040; IPI with Amfr PMID:31073040
- Ubash3b: enables, IPI with UniProtKB:P43403 PMID:24256567
- Ubb: enables, IPI with Ccdc159 PMID:38236177
- Ubc: enables, IPI with Ngb (has input Ngb) PMID:22079573; IPI with Abraxas2 (has input Abraxas2) PMID:22974638
- Ubd: enables, IPI with Uba6 PMID:17889673
- Ube2a: enables, IPI with Rad18 (has input Rad18) PMID:12509447; IPI with Ccnb1 (has input Ccnb1) PMID:12525704; IPI with Rfpl4 (has input Rfpl4) PMID:12525704; IPI with Ubr1 (has input Ubr1) PMID:17462990; 1 more
- Ube2b: enables, IPI with Rad18 (has input Rad18) PMID:12509447; IPI with Ubr2 (has input Ubr2) PMID:14585983; IPI with Ubr1 (has input Ubr1) PMID:17462990; IPI with Ubr3 (has input Ubr3) PMID:17462990; 1 more
- Ube2d1: enables, IPI with Tbl1xr1 (has input Tbl1xr1) PMID:14980219; IPI with Tbl1x (has input Tbl1x) PMID:14980219
- Ube2d2a: enables, IPI with Pdzrn3 PMID:17576800; IPI with Ppp1r11 PMID:27805901; IPI with Nedd4 (has input Nedd4) PMID:9182527; IPI with Ube3a (has input Ube3a) PMID:9182527
- Ube2d3: enables, IPI with Ube4b (has input Ube4b) PMID:23509263; IPI with Aurkb PMID:24034696
- Ube2e3: enables, IPI with Ipo11 (has input Ipo11) PMID:11809816
- Ube2g2: enables, IPI with UniProtKB:Q9UKV5 PMID:11724934; IPI with UniProtKB:Q9UKV5 PMID:16407162; IPI with UniProtKB:Q9UKV5 PMID:16462746; IPI with UniProtKB:Q9UKV5 PMID:19223579
- Ube2i: enables, IPI with Dach1 (has input Dach1) PMID:11025202; IPI with PR:Q61037 (has input Tsc2) PMID:12200424; IPI with Ppm1j (has input Ppm1j) PMID:12633878; IPI with Ikzf3 (has input Ikzf3) PMID:15767674; 4 more
- Ube2l3: enables, IPI with UniProtKB:O94941 PMID:11274149; IPI with Ubox5 PMID:11274149
- Ube2l6: enables, IPI with Isg15 (has input Isg15) PMID:15485925
- Ube2n: enables, IPI with Ube2v1 (has input Ube2v1) PMID:12039045; IPI with Ube2v2 (has input Ube2v2) PMID:12039045; IPI with Gps2 PMID:22424771; IPI with Ube2v1 (has input Ube2v1) PMID:23776175; 1 more
- Ube2o (ubiquitin-conjugating enzyme E2O): enables, IPI with UniProtKB:Q96A23 PMID:12522145; IPI with UniProtKB:Q99829 PMID:12522145
- Ube2v1: enables, IPI with UniProtKB:P52490 PMID:11406273; IPI with Ube2n (has input Ube2n) PMID:12039045
- Ube2v2: enables, IPI with UniProtKB:P52490 PMID:11406273; IPI with Ube2n (has input Ube2n) PMID:12039045
- Ube2w (ubiquitin-conjugating enzyme E2W (putative)): enables, IPI with Fancl PMID:21229326
- Ube3a: enables, IPI with Ar (has input Ar) PMID:16254014; IPI with Ube2d2a (has input Ube2d2a) PMID:9182527
- Ube4b: enables, IPI with Vcp (has input Vcp) PMID:12504083; IPI with UniProtKB:Q99689 PMID:15466860; IPI with Ube2d3 (has input Ube2d3) PMID:23509263; IPI with Ube2w (has input Ube2w) PMID:23509263
- Ubqln2: enables, IPI with C9orf72 PMID:24549040
- Ubr1: enables, IPI with Ubr2 (has input Ubr2) PMID:11689692; IPI with Ube2b (has input Ube2b) PMID:17462990; IPI with Ube2a (has input Ube2a) PMID:17462990
- Ubr2: enables, IPI with Ubr1 (has input Ubr1) PMID:11689692; IPI with Ube2b (has input Ube2b) PMID:14585983; IPI with Tex19.1 (has input Tex19.1) PMID:21103378; IPI with Tex19.2 (has input Tex19.2) PMID:21103378; 1 more
- Ubr3: enables, IPI with Ube2b (has input Ube2b) PMID:17462990; IPI with Ube2a (has input Ube2a) PMID:17462990
- Ubr4: enables, IPI with UniProtKB:P06933 PMID:16081543; IPI with Spg11 PMID:37871017
- Ubr5: enables, IPI with Rorc (has input Rorc) PMID:25470037; IPI with Otud5 (has input Otud5) PMID:25470037; IPI with Otud5 PMID:25470037
- Ubtf: enables, IPI with Runx2 PMID:17251981; IPI with Hdac1 (has input Hdac1) PMID:19796622; IPI with Rasl11a PMID:20168301
- Uck2: enables, IPI with Grb2 PMID:15102471
- Ucn2: enables, IPI with PR:Q61190 (has input PR:Q61190) PMID:11416224; IPI with Crhr2 (has input Crhr2) PMID:15514029
- Ucn3: enables, IPI with PR:Q61190 (has input PR:Q61190) PMID:11416224
- Ucp1 (uncoupling protein 1 (mitochondrial, proton carrier)): enables, IPI with Cidea (has input Cidea) PMID:12910269
- Ucp3: enables, IPI with UniProtKB:O00165 PMID:26915802; IPI with Hax1 PMID:26915802
- Ufd1: enables, IPI with Vcp PMID:10811609; IPI with UniProtKB:Q9ES54 PMID:10811609; IPI with UniProtKB:Q9ES54 PMID:17202270; IPI with Vcp PMID:22232657; 2 more
- Ufl1: enables, IPI with Cdk5rap3 PMID:21494687; IPI with Cdk5rap3 PMID:30635284
- Ufm1: enables, IPI with Ddrgk1 PMID:21494687; IPI with Cdk5rap3 PMID:21494687
- Uggt1: enables, IPI with Selenof PMID:11278576
- Uhmk1: enables, IPI with Eef1a1 PMID:19015237; IPI with Kif3a PMID:19015237; IPI with Nono PMID:19015237; IPI with Stmn1 PMID:7724523
- Uhrf1: enables, IPI with Dnmt1 PMID:17994007; IPI with Uhrf1 (has input Uhrf1) PMID:18692478; IPI with Usp7 PMID:21268065; IPI with Pramel7 PMID:28604677
- Ulk1 (unc-51 like kinase 1): enables, IPI with Syngap1 (has input Syngap1) PMID:15014045; IPI with Sdcbp (has input Sdcbp) PMID:15014045; IPI with Sqstm1 (has input Sqstm1) PMID:17389358; IPI with Rb1cc1 PMID:18443221; 12 more
- Ulk2 (unc-51 like kinase 2): enables, IPI with Rb1cc1 PMID:18443221
- Umod: enables, IPI with Hspa5 PMID:28437467; IPI with Pdia3 PMID:28437467; IPI with Canx PMID:28437467
- Unc119: enables, IPI with Dnm1 PMID:19781630; IPI with Nphp3 (has input Nphp3) PMID:29395339; IPI with Klhl18 PMID:31696965; IPI with Ppp3cb PMID:31696965; 2 more
- Unc13a: enables, IPI with Dab2 (has input Dab2) PMID:10488064; IPI with Casd1 (has input Casd1) PMID:19812333; IPI with Pclo (has input Pclo) PMID:19812333; IPI with Fbxo45 PMID:19996097
- Unc13d: enables, IPI with UniProtKB:Q14183 PMID:18354201; IPI with Rab27a PMID:18354201
- Unc45a: enables, IPI with Eef1a1 (has input Eef1a1) PMID:21689717
- Unc5b: enables, IPI with Ppp2r1b PMID:21172653; IPI with Flrt3 (has input Flrt3) PMID:21673655; IPI with Ntn1 PMID:26859457
- Unc5c: enables, IPI with Ntn1 (has input Ntn1) PMID:10964959; IPI with Dscam PMID:22685302; IPI with Tubb3 (occurs in growth cone) PMID:28483977
- Unc5d: enables, IPI with Ntn1 (has input Ntn1) PMID:21673655; IPI with Flrt2 (has input Flrt2) PMID:21673655; IPI with UniProtKB:Q9NZU0 PMID:26235030
- Unc79: enables, IPI with Unc80, Nalcn PMID:21040849; IPI with Unc80 PMID:32620897
- Unc80: enables, IPI with Nalcn PMID:19092807; IPI with Unc79, Nalcn PMID:21040849; IPI with Nalcn PMID:21040849; IPI with Unc79 PMID:32620897
- Unc93b1: enables, IPI with Tlr9 PMID:18931679; IPI with UniProtKB:O15260 PMID:21903422; IPI with UniProtKB:O96005 PMID:21903422; IPI with UniProtKB:P51617 PMID:21903422; 1 more
- Upf1: enables, IPI with Eri1 PMID:23202588; IPI with UniProtKB:V9H0V2 PMID:33006314; IPI with Rbm46 PMID:36001654
- Upk1a: enables, IPI with UniProtKB:P08191 PMID:11739641
- Uqcc6: enables, IPI with Uqcrq PMID:32161263; IPI with Uqcrc1 PMID:32161263
- Uqcrc1: enables, IPI with Zdhhc8 (has input Zdhhc8) PMID:18775783; IPI with Ttc19 PMID:21278747; IPI with Uqcc6 PMID:32161263
- Uqcrc2: enables, IPI with Rab5if PMID:31536960; IPI with Ypel4 (has input Ypel4) PMID:34354145
- Uqcrfs1: enables, IPI with Ttc19 PMID:21278747
- Uqcrq: enables, IPI with Uqcc6 PMID:32161263
- Usf1: enables, IPI with UniProtKB:P42225 (occurs in nucleus) PMID:23749757
- Usf2: enables, IPI with UniProtKB:P42225 (occurs in nucleus) PMID:23749757
- Ush1c: enables, IPI with Myo7a (has input Myo7a) PMID:12485990; IPI with Cdh23 (has input Cdh23) PMID:12485990; IPI with UniProtKB:Q9H251 PMID:12485990; IPI with Anks4b (has input Anks4b) PMID:15461667; 16 more
- Ush1g: enables, IPI with Myo7a (has input Myo7a) PMID:15590703; IPI with Ush1c (has input Ush1c) PMID:15590703; IPI with Myo7a PMID:15590703; IPI with Ush1c PMID:15590703; 1 more
- Ush2a: enables, IPI with Whrn PMID:16301217; IPI with Ush1c PMID:16301217; IPI with Vezt (has input Vezt) PMID:17567809; IPI with Whrn, UniProtKB:Q8VHN7 PMID:20502675; 3 more
- Uso1: enables, IPI with Lnpep (has input Lnpep) PMID:15800058; IPI with Rabl2 (occurs in testis; has input Rabl2) PMID:23055941
- Usp10: enables, IPI with Mapt PMID:35987808
- Usp14: enables, IPI with Ern1 PMID:19135427
- Usp16: enables, IPI with Aurkb PMID:24034696
- Usp18: enables, IPI with Isg15 PMID:24533902; IPI with Isg15 PMID:32726803
- Usp19: enables, IPI with UniProtKB:O75344 PMID:25036637
- Usp2: enables, IPI with UniProtKB:Q00610 PMID:26756164; IPI with UniProtKB:Q86UT5 PMID:26756164
- Usp27x: enables, IPI with Bcl2l11 PMID:27013495
- Usp30: enables, IPI with Mfn2 PMID:24513856; IPI with Mfn1 PMID:24513856
- Usp33: enables, IPI with Robo1 (occurs in cerebral cortex; has input Robo1) PMID:19684588; IPI with Robo1 PMID:19706539
- Usp4: enables, IPI with Rb1 PMID:11571651; IPI with Rbl2 PMID:11571651; IPI with Rbl1 PMID:11571651
- Usp44: enables, IPI with Foxp3 PMID:32644293
- Usp45: enables, IPI with Ercc1 (has input Ercc1) PMID:25538220
